# negative regulation of dephosphorylation

Organism: Homo sapiens
Source: miEAA, miRPathDB GO Biological process mature

microRNAs (5):
hsa-miR-145-5p, hsa-miR-148a-3p, hsa-miR-199a-5p, hsa-miR-451a, hsa-miR-5681a
